Organism: Rattus norvegicus
Source: SMPDB, Enrichment Map gene sets
Note: members projected from human orthologs

Genes (39):
- Abcc8 (ATP binding cassette subfamily C member 8)
- Abcc9 (ATP binding cassette subfamily C member 9)
- Adrb1 (adrenoceptor beta 1)
- Atp1a1 (ATPase Na+/K+ transporting subunit alpha 1)
- Atp1a2 (ATPase Na+/K+ transporting subunit alpha 2)
- Atp1a3 (ATPase Na+/K+ transporting subunit alpha 3)
- Atp1a4 (ATPase Na+/K+ transporting subunit alpha 4)
- Atp1b1 (ATPase Na+/K+ transporting subunit beta 1)
- Atp1b2 (ATPase Na+/K+ transporting subunit beta 2)
- Atp1b3 (ATPase Na+/K+ transporting subunit beta 3)
- Atp2a2 (ATPase sarcoplasmic/endoplasmic reticulum Ca2+ transporting 2)
- Cacna1c (calcium voltage-gated channel subunit alpha1 C)
- Cacna1g (calcium voltage-gated channel subunit alpha1 G)
- Cacna1h (calcium voltage-gated channel subunit alpha1 H)
- Cacna2d2 (calcium voltage-gated channel auxiliary subunit alpha2delta 2)
- Cacnb1 (calcium voltage-gated channel auxiliary subunit beta 1)
- Chrm2 (cholinergic receptor, muscarinic 2)
- Dlg1 (discs large MAGUK scaffold protein 1)
- Fxyd2 (FXYD domain-containing ion transport regulator 2)
- Hcn4 (hyperpolarization activated cyclic nucleotide-gated potassium channel 4)
- Kcna5 (potassium voltage-gated channel subfamily A member 5)
- Kcnd3 (potassium voltage-gated channel subfamily D member 3)
- Kcne1 (potassium voltage-gated channel subfamily E regulatory subunit 1)
- Kcne2 (potassium voltage-gated channel subfamily E regulatory subunit 2)
- Kcnh2 (potassium voltage-gated channel subfamily H member 2)
- Kcnj11 (potassium inwardly-rectifying channel, subfamily J, member 11)
- Kcnj2 (potassium inwardly-rectifying channel, subfamily J, member 2)
- Kcnj3 (potassium inwardly-rectifying channel, subfamily J, member 3)
- Kcnj4 (potassium inwardly-rectifying channel, subfamily J, member 4)
- Kcnj5 (potassium inwardly-rectifying channel, subfamily J, member 5)
- Kcnj8 (potassium inwardly-rectifying channel, subfamily J, member 8)
- Kcnk1 (potassium two pore domain channel subfamily K member 1)
- Kcnq1 (potassium voltage-gated channel subfamily Q member 1)
- Prkaca (protein kinase cAMP-activated catalytic subunit alpha)
- Scn5a (sodium voltage-gated channel alpha subunit 5)
- Slc8a1 (solute carrier family 8 member A1)
- Snta1 (syntrophin, alpha 1)
- Sntb1 (syntrophin, beta 1)
- Tpm2 (tropomyosin 2)

Pathway: Disopyramide Action Pathway
Identifier: SMP0000325
